# pontocerebellar hypoplasia type 5

Organism: Xenopus tropicalis
Source: Alliance of Genome Resources disease annotations
Evidence codes: IEA electronic annotation

A pontocerebellar hypoplasia that is characterized by severe olivopontocerebellar hypoplasia and degeneration leading to early lethality, has material basis in autosomal recessive inheritance of mutation in the TSEN54 gene.

Associated genes (1):
- tsen54 (tRNA splicing endonuclease subunit 54): implicated via orthology, IEA based on TSEN54 (Hsa)

Identifier: DOID:0060274
Synonyms: fetal-onset olivopontocerebellar hypoplasia; PCH5
Parent terms: is a pontocerebellar hypoplasia
